Gene list: PMC7616986-EMS181817-supplement-Supplemenatry_tables.pdf-64-ZBTB4_ZBTB4
Species: Homo sapiens
Database: Harmonizome dataset Rummagene Transcription Factor Associations 2026
Study: PMC7616986
Set type: transcription factor
Association: gene-transcription factor associations from automated text-mining of biomedical literature
Measurement: association by text-mining

Genes (25):
- ATF4 (activating transcription factor 4)
- BRWD3 (bromodomain and WD repeat domain containing 3)
- C6orf15 (chromosome 6 open reading frame 15)
- CASP4 (caspase 4)
- CCDC6 (coiled-coil domain containing 6)
- CDK18 (cyclin dependent kinase 18)
- DBNDD1 (dysbindin domain containing 1)
- FAM135A (family with sequence similarity 135 member A)
- GGT1 (gamma-glutamyltransferase 1)
- HNF4A (hepatocyte nuclear factor 4 alpha)
- HTR1D (5-hydroxytryptamine receptor 1D)
- JAK2 (Janus kinase 2)
- JMJD1C (jumonji domain containing 1C)
- LCOR (ligand dependent nuclear receptor corepressor)
- MOB3B (MOB kinase activator 3B)
- MUC15 (mucin 15, cell surface associated)
- OGFR (opioid growth factor receptor)
- PRDM2 (PR/SET domain 2)
- SAP30BP (SAP30 binding protein)
- SEMA4G (semaphorin 4G)
- SERPINB2 (serpin family B member 2)
- TMPRSS11D (transmembrane serine protease 11D)
- TRAF3 (TNF receptor associated factor 3)
- WFDC10B (WAP four-disulfide core domain 10B)
- ZMIZ1 (zinc finger MIZ-type containing 1)
